Organism: Homo sapiens
Source: Enrichr library ARCHS4 Cell-lines
Set type: genes most highly and specifically expressed in a cell line or tissue across uniformly processed public RNA-seq samples
Resource: http://amp.pharm.mssm.edu/archs4

Genes (2395):
A4GNT AAMDC AANAT ABCA1 ABCA12 ABCA3 ABCA4 ABCB9 ABCC3 ABCC6P2 ABCG2 ABHD16B ABHD2 ABHD8 ABL2 ABLIM3 ABR ABTB2 ABTB3 ACBD5 ACBD7 ACNATP ACOT1 ACOT4 ACOT6
ACOX2 ACSL5 ACSM4 ACTB ACTBL2 ACTBP7 ACTG1 ACTN4 ACY3 ADAM12 ADAM15 ADAM19 ADAM22 ADAM9 ADAMTS13 ADAMTS14 ADAMTS15 ADAMTS3 ADAP2 ADCY7 ADGRE5 ADGRF1 ADGRF4 ADGRF5 ADGRG2
ADGRG6 ADGRL1 ADGRL2 ADH1C ADHFE1 ADORA1 ADPRH ADRB1 AFAP1L2 AFF2 AGAP2 AGAP7P AGGF1P10 AGGF1P2 AGPAT2 AGPAT3 AGR2 AGRN AGT AHCYL2 AHDC1 AHNAK AHNAK2 AHR AIFM3
AK1 AK3P5 AK4P6 AKAP3 AKT3 ALCAM ALDH1A3 ALDH2 ALDH3A1 ALDH3B1 ALDH7A1 ALG1L2 ALG1L7P ALK ALOX15 ALOXE3 ALPK1 ALS2CL AMOTL2 AMTN ANKDD1B ANKIB1 ANKRD18A ANKRD20A1 ANKRD20A2P
ANKRD20A4P ANKRD24 ANKRD29 ANKRD31 ANKRD33B ANKRD36BP1 ANO1 ANO9 ANOS2P ANTXR2 ANTXRL ANXA1 ANXA11 ANXA2 ANXA3 AP2A2 AP2B1 APAF1 APBA1 APBB1 APLP1 APOL3 APOL6 APP APPL1
AQP3 AQP4 ARAP2 ARCN1 AREG ARHGAP1 ARHGAP20 ARHGAP23 ARHGAP24 ARHGAP27 ARHGAP31 ARHGAP4 ARHGAP40 ARHGAP42 ARHGAP45 ARHGDIA ARHGDIB ARHGEF10 ARHGEF17 ARHGEF26 ARHGEF3 ARHGEF34P ARHGEF35 ARHGEF38 ARHGEF5
ARL13A ARL14EPL ARL2BPP4 ARL6IP5 ARL9 ARMC12 ARMC3 ARMC7 ARMCX4 ARPC1A ARPC1B ARPIN ARRB1 ARRDC2 ARRDC5 ARSJ ARX ASB9 ASCL5 ASIC5 ASL ASPDH ASPH ASPHD1 ASPNAT
ATF7IP ATN1 ATOH1 ATOH8 ATOSB ATP10A ATP11A ATP13A2 ATP13A4 ATP1A2 ATP1A3 ATP2B4 ATP5PBP5 ATP6V0A4 ATP8A1 ATP8B1 ATP8B3 ATP9A ATXN2 AUTS2 AVL9 AVPR2 AWAT1 AXL AZGP1
B3GALNT1 B3GALT5 B3GNT3 B3GNT5 B3GNT6 B3GNT8 B3GNT9 B4GALT5 BAAT BACE1 BACE2 BAHCC1 BANK1 BARX2 BASP1 BATF2 BATF3 BAX BBS9 BCL2A1 BCL2L1 BCL2L15 BCL3 BCL7B BCL9
BCL9L BCO1 BDNF BEAN1 BEND3 BEND7 BET1L BHLHA9 BIN1 BIRC3 BLID BLK BMAL1 BMF BMP1 BMP3 BMPR2 BMS1P11 BNIP3P11 BNIP3P17 BNIP3P22 BNIP3P26 BNIP3P3 BNIP3P39 BNIP3P4
BNIP3P5 BOK BRD3OS BRSK2 BRWD1P3 BSN BST2 BTBD2 BTBD6 BTC BTG4 BUB1B-PAK6 C1GALT1C1L C1orf116 C1QL3 C1QTNF5 C1R C2CD4C C2CD4D C4B_2 C7orf57 C8G CA11 CA13 CA2
CA3 CACFD1 CACNA1E CACNA2D1 CACNB1 CALB2 CALHM3 CAMK1D CAMK2N2 CAMP CAP1P2 CAPG CAPN1 CAPN2 CAPN5 CAPN9 CAPNS1 CAPSL CARD16 CASK CASP1 CASP4 CAST CATSPER1 CAV1
CAV2 CAVIN1 CAVIN2 CAVIN3 CBL CBLC CBLN1 CBR3 CCDC106 CCDC110 CCDC149 CCDC150P1 CCDC169-SOHLH2 CCDC179 CCDC185 CCDC187 CCDC188 CCDC6 CCDC70 CCDC71L CCDC85A CCDC87 CCL24 CCL26 CCN3
CCNB3 CCNJL CCNO CCR3 CCRL2 CCSER1 CD14 CD151 CD163L1 CD27 CD274 CD300C CD44 CD59 CD63 CD7 CD70 CD74 CD79A CD9 CD99L2 CDA CDC14B CDC42BPB CDC42BPG
CDC42EP2 CDC42EP3 CDC42EP4 CDCP1 CDH1 CDH11 CDH16 CDH2 CDH3 CDHR5 CDK20 CDK2AP2P1 CDK5R2 CDK9 CDKL2 CDKN2A CDKN2B CDNF CDON CEACAM1 CEACAM3 CEACAM6 CEMIP CEP112 CEP126
CEP164 CEP250 CEP295NL CERT1 CES2 CFAP126 CFAP144 CFAP184 CFB CFH CFI CFL1P3 CFL1P6 CFLAR CGB7 CGB8 CGNL1 CH25H CHADL CHCHD2P6 CHI3L1 CHRDL1 CHRFAM7A CHST4 CHST6
CHSY3 CIART CIB1 CICP14 CICP7 CIITA CIMAP1B CIMAP1C CIMAP2 CISD3 CIT CLCA3P CLCF1 CLCN4 CLDN10 CLDN2 CLDN23 CLDN3 CLDN4 CLIC2 CLIC3 CLIP2 CLIP4 CLMN CLPSL2
CLRN3 CLSTN1 CLTC CLXN CNFN CNGA4 CNKSR1 CNN2 CNOT1 CNP CNR1 CNTN1 CNTN5 CNTNAP1 CNTNAP3 CNTNAP3B CNTNAP3P2 CNTNAP4 COL13A1 COL17A1 COL20A1 COL21A1 COL4A3 COL6A1 COL6A2
COPA COPG1 CORO1C CORO2A COX4I1P2 COX5BP6 COX6CP13 COX7A1 CPD CPLX1 CPM CPNE2 CPNE7 CPNE8 CRACD CRACDL CRAT CRB3 CREB3 CREB3L2 CREB3L3 CRH CRIP1P3 CRLF2 CRMP1
CROT CRPPA CRYGN CSF1 CSF2 CSNK1D CSNK2A3 CST2 CST4 CST5 CSTB CTAGE15 CTAGE4 CTAGE8 CTDSP2 CTNNA1 CTNNA2 CTRB2 CTSA CTSB CTSD CTSF CTSH CTSK CTSO
CTSS CTSZ CTXN2 CUEDC1 CUX1 CXCL17 CXXC4 CYB561 CYBRD1 CYCSP19 CYCSP24 CYFIP1 CYP1A1 CYP1B1 CYP24A1 CYP26A1 CYP26B1 CYP27B1 CYP2A7 CYP2S1 CYP2T1P CYP2T3P CYP2U1 CYP4F25P CYP4F29P
CYP4F33P CYP4F35P CYP4F60P CYRIA CYSRT1 DAB2IP DAGLA DAPK1 DBNDD1 DBNDD2 DCAF7 DCBLD2 DCLK1 DCST2 DDN DDO DDTP1 DDX3Y DDX60 DEFB108B DEFB109B DEFB109D DENND11 DENND1C DENND2B
DENND2D DENND3 DENND4C DEPTOR DHDH DHRS3 DHRS9 DHX58 DHX8 DKKL1 DLG3 DLG5 DLGAP4 DMRT2 DMRTA1 DMRTC1 DMRTC1B DNAAF19 DNAH11 DNAH12 DNAH2 DNAH5 DNAI2 DNAI7 DNAJC5
DND1P1 DNLZ DNM1 DNM1P17 DNM1P32 DNM3 DOCK3 DOCK5 DPP4 DPP9 DPY19L1 DPY19L1P2 DPY19L2 DPY19L2P1 DPY19L2P4 DPY19L2P5 DPYD DPYSL2 DPYSL3 DRAP1 DRC10 DRC12 DRD4 DRGX DSTNP2
DTX2 DTX3 DTX3L DUSP10 DUSP23 DUSP4 DUSP5P1 DUSP8P1 DUX4L27 DUX4L34 DUX4L51 DUXB DYNC1H1 DYNC2H1 DYNC2I2 DYSF E2F3P1 ECE1 ECHDC3 EDA2R EDIL3 EDN2 EDNRA EDNRB EEF1A2
EEIG1 EEPD1 EFEMP1 EFHC2 EFHD2 EFNA5 EFNB2 EFR3B EGF EGFR EGLN2 EGR4 EHBP1L1 EHD1 EHD2 EHD4 EHF EHHADH EIF1AY EIF1P6 EIF4EBP1P1 EIF4EBP2P2 EIF4EBP3 EIF6 ELAVL2
ELF3 ELFN2 ELK3 ELL3 ELMO3 ELMOD1 EMB EMP1 ENDOD1 ENG ENHO ENO1P4 ENO2 ENPP4 ENPP7P10 ENTPD3 ENTR1P1 ENTREP1 EPB41L1 EPB41L3 EPDR1 EPHA10 EPHA3 EPHA4 EPHA5
EPHA6 EPHX1 EPHX3 EPN3 EPS8 EPS8L2 ERAS ERC1 EREG ERGIC1 ERICH2 ERLN ERP29P1 ERRFI1 ERVFRD-3 ESRRG ESYT1 ESYT2 ESYT3 ETV1 ETV7 EVA1A EVA1C EVC EVI5L
EVPL EXOC3L1 EXOC7 EXPH5 EXT1 EYA1 EYA2 F11R F13A1 F8 F8A1 FA2H FAH FAM107B FAM114A1 FAM120A FAM149A FAM151A FAM167A FAM168A FAM171A1 FAM182B FAM187A FAM187B2P FAM201B
FAM20C FAM218A FAM25C FAM27B FAM3C FAM3C2P FAM53A FAM86B2 FAM86HP FAM86MP FAM90A11 FAM90A17 FAM90A20 FAM90A26 FAR2 FAT1 FAT4 FBLN7 FBP1 FBXL7 FBXL9P FBXO16 FBXO32 FBXW11P1 FCGBP
FCMR FCN3 FCRLB FDPSP7 FEZF1 FGD3 FGD6 FHDC1 FHIP1A FHIP2B FHOD1 FHOD3 FLG FLNA FLNB FMN1 FMO4 FMOD FNBP1 FNDC10 FNDC11 FOLR1 FOSL1 FOSL2 FOXA2
FOXD4L6 FOXI1 FOXJ2 FOXK1 FOXP3 FOXS1 FPGS FPR1 FRG2EP FRMD5 FRMD8 FRMPD3 FSCN2 FTCDNL1 FTH1P26 FUT2 FUT8 FZD2 FZD7 G0S2 G6PC3 GABRE GAL3ST2 GALE GALNT12
GALNT15 GALNT18 GALNT3 GALNT5 GALNT9 GALR2 GAP43 GAPDH GARIN1A GARIN5A GBP2 GBP3 GCHFR GCNT1 GCOM1 GDF5 GDPD5 GEM GFPT2 GFRA2 GGT2P GGT4P GGT8P GIMAP2 GIPC1
GJA1 GJA3 GJD3 GLDN GLG1 GLIPR1L1 GLIS2 GLIS3 GLMP GLRB GLS GLS2 GLYATL1B GNA11 GNA12 GNA14 GNA15 GNAI2 GNAT2 GNG10 GNGT2 GNL3LP1 GNS GOLGA2P8 GOLGA3
GOLGA6A GOLGA6D GOLGA6L10 GOLGA8H GOLGA8K GOLGA8O GOLGA8T GOLM1 GOLT1A GPAT2 GPAT3 GPAT4 GPC1 GPC6 GPER1 GPR108 GPR150 GPR156 GPR176 GPR20 GPR34 GPR39 GPR55 GPR87 GPRASP2
GPRC5A GPRC5C GPRIN1 GPRIN2 GPSM1 GPX1 GPX3 GPX4 GRAMD2A GRAMD2B GRAPL GRHL3 GRID2IP GRIK2 GRIK5 GRM1 GRN GRPR GSAP GSDMD GSTT2 GSX2 GTF2H2 GTF2I GTF2IP9
GTF2IRD1P1 GUCY1A1 GUCY1A2 GUCY1B1 GUCY2C GUCY2D GUSBP5 GXYLT1P3 GXYLT1P4 H2AB1 H2AJ H3P6 H6PD HABP4 HACD4 HAS3 HAUS6P3 HCAR1 HCG4 HCG4P5 HCG9P5 HCST HDLBP HDX HEG1
HELZ2 HEPHL1 HERC2P4 HERC6 HEYL HHIPL2 HIC1 HIF1A HIP1 HIP1R HIPK2 HKDC1 HLA-DMA HLA-DMB HLA-DOA HLA-DPA1 HLA-DPB1 HLA-DQA2 HLA-DQB1 HLA-DRA HLA-DRB1 HLA-DRB3 HMGA1P8 HMGB1P1 HMGB2P1
HMGB3P13 HMGB3P20 HMOX1 HNF1B HNF4G HNRNPA1P33 HNRNPUL1 HOMER3 HOPX HORMAD2 HOXA6 HOXD1 HPCAL1 HPGD HPS3 HPSE HRCT1 HRNR HS3ST1 HS6ST2 HSBP1L1 HSD3B7 HSFY3P HSH2D HSPA6
HSPA8P4 HSPB1 HSPD1P11 HSPE1P21 HSPG2 HTR3A HUWE1 HYAL3 HYDIN HYLS1 ICAM1 ID1 ID4 IDO1 IDS IDSP1 IDUA IFI16 IFI27 IFI27L2 IFI35 IFI44 IFI44L IFIT2 IFIT3
IFITM10 IFITM3 IFNA13 IFNA21 IFNB1 IFNE IFNWP19 IFNWP2 IFT46 IGFBP4 IGFBP6 IGFBPL1 IGKV1D-17 IGKV1OR-2 IGKV1OR-3 IGKV1OR10-1 IGKV1OR2-108 IGKV1OR9-2 IGSF22 IKBKB IKBKE IKBKGP1 IKZF2 IL15RA IL17RD
IL18 IL1B IL1R1 IL1R2 IL22RA1 IL24 IL36R IL37 IL6R IL7 IMPDH1P10 INF2 INO80B-WBP1 INSC INTS4P1 IQGAP1 IQSEC2 IRAK3 IRF1 IRF5 IRF7 IRS1 IRX5 ISCA1P4 ISLR
ISM1 ISY1-RAB43 ITGA3 ITGB1 ITGB2 ITGB3 ITGB4 ITGB6 ITGB7 IVL JADE2 JAK3 JCAD JOSD2 JPH1 JPT1 JRKL KANK2 KASH5 KAZALD1 KBTBD11 KCNB1 KCND2 KCNE2 KCNF1
KCNG2 KCNH1 KCNH4 KCNH8 KCNK7 KCNMA1 KCNMB4 KCNN4 KCNQ3 KCNQ5 KCNS3 KCNV1 KCTD14 KCTD21 KCTD8 KDM5D KDR KIAA0408 KIAA1217 KIF7 KIR2DL1 KIRREL1 KITLG KLF2 KLF4
KLHDC1 KLHDC7A KLHDC9 KLHL2P1 KLHL32 KLHL4 KLRC3 KLRC4 KLRC4-KLRK1 KMT2A KNDC1 KPNA7 KRABD1 KRT13 KRT15 KRT16 KRT16P1 KRT16P2 KRT16P3 KRT17P4 KRT18P34 KRT18P59 KRT19 KRT3 KRT32
KRT4 KRT7 KRT80 KRT86 KRT87P KRT89P KRT8P46 KRTAP2-3 KRTAP4-11 KRTAP5-6 KYNUP2 LAMA3 LAMA5 LAMB2 LAMB3 LAMC2 LAMTOR1 LARP1 LASP1 LCN2 LCT LDHC LDOC1 LFNG LGALS1
LGALS3 LGALS3BP LGALS9 LGALS9C LGI3 LHFPL6 LILRB3 LIMCH1 LIMK1 LINC00328-2P LINC00674 LINC01556 LINGO2 LINGO4 LIPJ LMNA LMNTD2 LMO3 LMO7 LMO7DN LOC102724560 LOXL2 LPAR1 LPAR2 LPCAT1
LPCAT4 LPP LRATD2 LRCOL1 LRRC14B LRRC37A12P LRRC37A15P LRRC37A16P LRRC37A4P LRRC37A6P LRRC37BP1 LRRC4B LRRC66 LRRC72 LRRC8A LRRK2 LRRN4 LRRTM1 LTBP2 LTBR LTO1P1 LXN LY75-CD302 LY96 LYARP1
LYN LYPD6 LYZL4 MAGED1 MAGED4 MAGED4B MAGEE2 MAGEH1 MAGIX MALL MALRD1 MAMDC2 MAMLD1 MAP1LC3C MAP2K6 MAP3K12 MAP3K6 MAP4 MAP4K4 MAP6 MAP7D1 MAP7D2 MAP9 MAPRE2 MARCHF10
MARCHF4 MAT2B MATN4 MBD6 MBL1P MBL3P MBNL1 MBOAT2 MBOAT4 MBOAT7 MBP MCF2L MCTP2 MCU MCUB MDFIC ME3 MEGF9 MEIG1 MEIS2 MEIS3P1 MEIS3P2 MELTF MET METTL27
MFSD6 MGAT4B MGAT5B MGLL MGMT MGST1 MICAL2 MICAL3 MID2 MILR1 MIR1915HG MISP MLEC MLLT6 MLPH MLXIP MMP13 MMP16 MMP20 MMP24 MMP24OS MMP28 MMP7 MOSPD3 MOXD1
MPL MPP2 MPRIP MRC2 MRGPRF MRPL42P4 MSN MSRA MSRB2 MST1R MSX2 MT1E MT1F MT1JP MT1L MT1P1 MT2A MTCL2 MTCL3 MTCO1P29 MTCO3P17 MTHFD1P1 MTMR11 MTMR8 MTND2P30
MTND3P2 MTND5P8 MTNR1A MTSS2 MTX1LP MUC1 MUC12 MUC2 MUC21 MUC22 MUC4 MUC6 MUCL3 MUSK MVP MX1 MX2 MYADM MYADML2 MYBL1 MYBPH MYH16 MYH9 MYL6 MYLK
MYLK2 MYO16 MYO18A MYO1C MYO5A MYO5C MYO9A MYOF MYOM2 MYZAP MZT1P2 NACC2 NALCN NALF1 NAMPT NAMPTP1 NANOS3 NAPSA NAT16 NAV1 NAV2 NCEH1 NCOA6 NCOR2 NCS1
NDNF NDP NDRG4 NDST3 NDUFAF3 NDUFS6P1 NEBL NELL2 NETO2 NEU2 NEURL2 NEURL3 NF1 NFATC2 NFIB NFIC NFKBIZ NHERF2 NHLRC1 NHS NIBAN1 NIBAN2 NIFKP3 NINJ2 NIPAL3
NIPAL4 NKAIN4 NKX2-1 NKX2-8 NKX3-2 NLGN1 NLRC5 NLRP11 NLRP3P1 NLRX1 NMD3P1 NMNAT2 NOL3 NOL4L NOS1AP NOTCH2 NOX1 NOXA1 NPBWR1 NPEPPS NPHS1 NPIPB15 NPR3 NPSR1 NPTXR
NPY1R NPY4R NQO1 NR1D1 NR1D2 NR1H2 NR3C2 NRADDP NRG1 NRG2 NRIP1 NRN1L NRP1 NSFP1 NSUN7 NT5C1B NT5C1B-RDH14 NT5DC3 NTF4 NTN5 NTNG2 NUB1 NUDT14 NUDT16L2P NUDT18
NUMA1 NUMBL NUS1P2 NUTF2P2 NUTM2E NXF5 NXPE2 NYAP2 OACYLP OAS1 OAS2 OAS3 OASL OCIAD2 ODAD2 ODAD3 ODAD4 OGFOD3 OLFM1 OLFML2B OPRK1 OPRL1 OPTN OR13E1P OR1L4
OR2A1 OR2A13P OR2A20P OR2A42 OR2A7 OR2AE1 OR2C3 OR2S2 OR4C6 OR52B2 OR52B3P OR52V1P OR56B4 OR7E102P OR7E117P OR7E126P OR7E128P OR7E13P OR7E14P OR7E7P OR8R1P OR8T1P ORAI2 ORAI3 OSBPL7
OSMR OVOL2 P2RX7 P2RY2 P2RY4 P2RY6 P4HA2 P4HTM PABPC4L PACS1 PAK1 PAK3 PAK6 PALM2AKAP2 PAPSS2 PARD3 PARD6A PARP10 PARP3 PARVA PARVG PBX3 PBX4 PBXIP1 PCDH20
PCDH7 PCDHB10 PCDHB12 PCDHB14 PCDHB18P PCDHB19P PCDHB7 PCDHB9 PCDHGA10 PCDHGA6 PCDHGB2 PCDHGB3 PCDHGB7 PCDHGB9P PCDHGC3 PCDHGC4 PCDHGC5 PCLO PCNAP4 PCSK1N PDCD1LG2 PDCL3P5 PDE10A PDE5A PDE6G
PDE9A PDGFC PDGFD PDGFRL PDIA3P2 PDK2 PDK4 PDLIM4 PDPR PDXK PDZK1IP1 PEG10 PEG3 PER3 PERM1 PEX11G PFKFB1 PFKFB3 PFKP PFN1P12 PFN1P4 PFN1P6 PFN4 PGAM1P7 PHB1P19
PHEX PHKB PHLDA3 PHLDB1 PHLPP1 PHYH PHYHD1 PHYHIP PID1 PIGY PIH1D2 PIP4K2A PIP5KL1 PITPNM2 PITPNM3 PITRM1 PITX1 PIWIL1 PKM PKN1 PKP2 PLA1A PLA2G15 PLA2G1B PLA2G4E
PLAAT1 PLAAT2 PLAAT3 PLAAT4 PLAT PLAU PLBD1 PLBD2 PLCH1 PLCL2 PLEC PLEK2 PLEKHA7 PLEKHB1 PLEKHB2 PLEKHG1 PLEKHG4 PLEKHG6 PLEKHH3 PLEKHM1 PLEKHN1 PLIN3 PLK5 PLP2 PLPP2
PLPP3 PLS1 PLSCR4 PLXNA1 PLXNA2 PLXNA3 PLXNB2 PLXNB3 PML PMS2P10 PMVK PNMA2 PNPLA7 PODNL1 POGLUT3 POLD4 POLR2L POM121B POM121L2 POMZP3 PON1 PON2 PON3 POU2AF3 POU3F2
PPAN-P2RY11 PPDPF PPEF1 PPL PPP1R13B PPP1R13L PPP1R3C PPP1R9A PPP2R2B PPP2R2DP1 PPP4R1L PRAF2 PRB3 PRDM1 PRDM12 PRDM8 PRELID3BP7 PRICKLE1 PRICKLE2 PRKCG PRKCZ PRKG1 PRKY PROSER2 PRR13
PRR32 PRR36 PRRC2B PRRG2 PRRT3 PRSS22 PRSS23 PRSS33 PRSS42P PRSS45P PRSS46P PRSS50 PRTFDC1 PRX PRYP3 PSAP PSD3 PSG1 PSG3 PSG6 PSG9 PSMB10 PSMB8 PSMB9 PSORS1C1
PTCHD3P1 PTER PTGER2 PTGES PTGFR PTGR1 PTH1R PTK6 PTP4A1P2 PTPN14 PTPN22 PTPN23 PTPN6 PTPRD PTPRE PTPRG PTPRJ PTTG1IP PXDN PXMP4 PXN PYCARD PYY QSOX1 R3HCC1
RAB11FIP1 RAB15 RAB27B RAB2A RAB34 RAB38 RAB3A RAB3D RAB41 RAB43P1 RAB7B RABAC1 RAC1 RAC2 RAET1G RAET1L RALB RALGPS2 RARA RARG RARRES1 RARRES2 RARRES2P11 RARRES2P4 RASA1
RASA4 RASA4B RASA4CP RASA4DP RASAL2 RASD2 RASL11A RASSF10 RASSF4 RASSF5 RASSF7 RBM17P1 RBM17P2 RBM17P3 RBM47 RBMS1P1 RBMS2 RBMS3 RBPMS RCAN3 RDH12 RELB RELL1 REPS2 RETSAT
RFFL RGL1 RGL3 RGP1 RGS11 RGS3 RGS9BP RHBDF2 RHBDL2 RHCG RHOBTB3 RHOD RHOF RHOT1P1 RIBC1 RIC8A RIIAD1 RIMKLA RIMS2 RIN1 RIN3 RIPK4 RIPPLY1 RLN1 RLN2
RNF133 RNF145 RNF148 RNF212 RNF213 RNF223 RNF224 RNF26 RNF39 RNLS RNPEPL1 ROBO3 ROM1 ROPN1L ROR1 RORB RORC RP1L1 RPA4 RPH3AL RPL12P14 RPL12P25 RPL13AP20 RPL13AP25 RPL23AP1
RPL23AP10 RPL23AP55 RPL23AP60 RPL23AP64 RPL23AP77 RPL23AP81 RPL23AP95 RPL29P24 RPL32P1 RPL35P6 RPL36AP29 RPL39P36 RPL6P27 RPL9P29 RPLP1P11 RPLP1P6 RPP25 RPS12P26 RPS12P28 RPS15AP36 RPS17P14 RPS20P33 RPS20P4 RPS21P4 RPS23P10
RPS26P49 RPS4Y1 RPS9P1 RPSAP70 RPTN RRAGA RRAGD RRAS RRM2B RSL24D1P6 RSPH1 RSU1 RTEL1P1 RTL8A RTL8B RTP4 RUNDC3B RUNX1 RUNX2 RXRA S100A10 S100A11 S100A5 S100A6 S1PR4
SAA1 SACK1B SACK1C SAMD10 SAMD12 SAMD9L SAMHD1 SBK3 SBNO2 SCARF1 SCEL SCGB2B3P SCN2A SCN3A SCN9A SCNN1A SCNN1B SCNN1D SCT SDAD1P1 SDC3 SDC4 SDCBPP1 SDR16C5 SDR42E1
SDR9C7 SDSL SEC14L1 SEC14L2 SEC16A SEC24D SECTM1 SEMA3A SEMA3B SEMA3E SEMA4B SEMA5B SEPTIN3 SEPTIN9 SERINC4 SERPINA1 SERPINA3 SERPINB7 SERPINH1 SESN3 SETD1B SFMBT2 SFN SFRP4 SFTA3
SFTPA1 SFTPA2 SFTPB SFTPC SFTPD SFXN3 SGCB SGK2 SGMS2 SGSH SH2D3A SH2D4A SH3BGRL3 SH3GL1P1 SH3GL1P2 SH3GL1P3 SH3KBP1 SH3RF2 SH3RF3 SHC1 SHISA3 SHISA4 SHISA5 SHROOM3 SIPA1
SIPA1L3 SIRPB3P SIX2 SKAP2 SLAMF6P1 SLAMF8 SLC10A3 SLC12A5 SLC12A8 SLC15A3 SLC16A14 SLC16A3 SLC16A5 SLC16A7 SLC16A8 SLC16A9 SLC1A1 SLC22A13 SLC22A3 SLC22A31 SLC23A3 SLC25A1P3 SLC25A22 SLC25A23 SLC25A43
SLC26A7 SLC26A9 SLC2A10 SLC2A4RG SLC2A7 SLC30A1 SLC34A1 SLC34A2 SLC34A3 SLC35E2B SLC35F3 SLC35G6 SLC37A2 SLC39A11 SLC41A2 SLC43A3 SLC45A1 SLC46A1 SLC49A3 SLC52A3 SLC66A2 SLC6A3 SLC9A3 SLC9A5 SLC9A7
SLC9A7P1 SLC9A9 SLC9C2 SLCO2A1 SLCO3A1 SLFN12 SLFN13 SLFN5 SMAD1 SMAD3 SMARCC2 SMARCD3 SMIM10L2A SMPD1 SMPDL3B SMURF1 SMURF2 SMURF2P1 SNAI2 SNRPCP19 SNRPGP15 SNRPN SNTB1 SNURF SNX18P3
SNX18P4 SNX18P8 SNX18P9 SNX21 SNX25P1 SNX6P1 SNX8 SOAT1 SOCS3 SOD3 SORBS3 SORL1 SOWAHB SOX21 SP5 SPAAR SPACA5 SPACA9 SPATA12 SPATA18 SPATA20 SPATA25 SPATA6 SPATA8 SPATS2L
SPDEF SPDYE15 SPDYE17 SPDYE18 SPDYE20P SPIC SPINT2 SPINT4 SPNS3 SPOCK3 SPRY3 SPSB2 SPTAN1 SPTB SQOR SQSTM1 SRMS SRP68P2 SRP9P1 SRPRA SSH3 SSPN SSX7 ST3GAL1 ST3GAL5
ST6GALNAC3 ST6GALNAC5 ST8SIA4 STAB2 STAC STAT4 STAT6 STBD1 STEAP4 STH STING1 STK10 STK32A STOM STOML1 STOX2 STS STX11 STX1A STX4 STXBP1 STXBP2 STYK1 SUSD4 SVIL
SVIL2P SYCE1L SYNE1 SYNE4 SYNGR2 SYNGR4 SYNPO SYNPO2 SYNRG SYS1 SYS1-DBNDD2 SYT1 SYT3 SYTL1 SYTL3 TACSTD2 TAF6 TAFA3 TAGLN2 TANC2 TAPBPL TBC1D13 TBC1D2 TBC1D29P TBC1D3L
TBC1D3P5 TBC1D3P7 TCAF1P1 TCEA3 TCEAL3 TCN2 TCTA TDO2 TDRD7 TDRP TECPR1 TECPR2 TECR TEF TENM3 TEX15 TEX38 TFF2 TFPI2 TGFA TGFB2 TGFBI TGM2 TGM5 THBD
THEM5 THSD1 THSD7A TIAM1 TICAM1 TICAM2 TIMM8AP1 TIMP2 TINAGL1 TIPARP TJP1 TJP2 TJP3 TK1 TLE3 TLN1 TLR1 TLR2 TLR3 TLR5 TLR6 TM4SF1 TM4SF18 TMBIM6 TMC5
TMCC3 TMCO4 TMED10P1 TMED11P TMEM127 TMEM132D TMEM139 TMEM184A TMEM191B TMEM25 TMEM265 TMEM270 TMEM54 TMEM61 TMEM63C TMEM74 TMEM86A TMEM86B TMEM8B TMEM92 TMPRSS2 TMSB10 TMSB4X TMSB4Y TMT1B
TNC TNFAIP2 TNFRSF10A TNFRSF10C TNFRSF11A TNFRSF14 TNFRSF18 TNFRSF1A TNFRSF9 TNFSF10 TNFSF12 TNFSF13 TNFSF9 TNIP1 TNK1 TNNC2 TNNT1 TNRC18 TNS2 TNS3 TNS4 TOLLIP TOP1P1 TOR4A TOX2
TP53I3 TP53TG3D TP53TG5 TPCN1 TPD52L2 TPTE2P1 TRABD2A TRABD2B TRADD TRAF1 TRAM1L1 TRANK1 TRAV39 TRAV41 TRBV14 TRDC TRERF1 TREX1 TRGV5 TRGV5P TRIM14 TRIM2 TRIM22 TRIM25 TRIM31
TRIM34 TRIM47 TRIM51 TRIM51BP TRIM55 TRIM6 TRIM6-TRIM34 TRIM61 TRIM80P TRIO TRIOBP TRIP10 TRIP6 TRL-AAG2-3 TRPC4 TSPAN1 TSPAN15 TSPAN4 TSPAN8 TSPO TSSK1A TSSK5P TSSK6 TTC22 TTC3P1
TTC9 TTLL11 TTLL2 TTYH2 TUBA1B TUBB3 TUBB8P1 TUBBP5 TUSC1 TWIST2 TXK TXLNGY TXNRD1 TYMP UBA1 UBA52P6 UBA7 UBC UBE2L6 UBE2O UBE2Z UBTD1 UGCG UGT8 ULBP3
ULK4P1 ULK4P3 UMODL1 UNC5A UNC5CL UPK2 UPK3BP1 UQCRBP3 USP17L1 USP17L2 USP17L7 USP17L9P USP32P2 USP35 USP9Y UTY VAMP8 VAV2 VEGFC VEZF1 VIM VIPR1 VN1R42P VN1R48P VN1R83P
VN1R84P VN2R3P VPS37B VPS37D VSIG8 VSIR VSTM2L VSX1 VSX2 VWA1 VWA2 VWA5B2 WAS WBP2 WDR1 WDR13 WDR17 WDR38 WDR49 WDR86 WEE2 WFDC10B WFDC13 WFDC2 WFDC3
WIPF2 WNK3 WNT3 WNT5B WNT7B WNT9A XKR5 XKR8 XKR9 XKRX YBX2 YME1L1 YWHABP1 YWHAZ ZBBX ZBED2 ZBTB18 ZBTB4 ZBTB45P1 ZBTB47 ZC4H2 ZDHHC12 ZDHHC15 ZER1 ZFAND5
ZFP28 ZFP36L1 ZFP41 ZFP64P1 ZFR2 ZFY ZFYVE28 ZMAT1 ZMAT3 ZMIZ1 ZMIZ2 ZNF132 ZNF177 ZNF185 ZNF214 ZNF229 ZNF285BP ZNF319 ZNF358 ZNF395 ZNF415 ZNF462 ZNF488 ZNF491 ZNF532
ZNF630 ZNF658B ZNF680P1 ZNF69 ZNF702P ZNF726 ZNF730 ZNF736P9Y ZNF737 ZNF763 ZNF815P ZNF827 ZNF837 ZNF860 ZNF862 ZNF879 ZNF965P ZNFX1 ZNRF2P1 ZSCAN18

Gene list: HCC364
